Organism: Candida albicans SC5314
Source: Gene Ontology annotations
Aspect: molecular function
Evidence codes: IBA biological aspect of ancestor

Genes annotated directly (1):
- CAALFM_C300520WA (NEDD8-conjugating protein): enables, IBA

GO term: NEDD8 transferase activity
Catalysis of the transfer of NEDD8 from one protein to another via the reaction X-NEDD8 + Y = Y-NEDD8 + X, where both X-NEDD8 and Y-NEDD8 are covalent linkages.
Identifier: GO:0019788
Parent terms: is a ubiquitin-like protein transferase activity
